# ABarpapaaa

Organism: Caenorhabditis elegans
Source: WormBase anatomy annotations

embryonic cell

Genes expressed here (3):
- elt-6 (Transcription factor elt-6): WBPaper00004833
- egl-18 (Putative transcription factor egl-18): WBPaper00004833 | enriched, WBPaper00061340
- hcp-3 (Histone H3-like centromeric protein hcp-3): uncertain, WBPaper00005281

Genes expressed here: WBPaper00040986 (9):
attf-4, fkh-4, lin-26, mnm-2, myrf-2, nhr-171, nhr-49, saeg-2, zip-8

Genes expressed here: enriched, WBPaper00061340 (299):
acr-16, agt-1, air-1, air-2, ape-1, arch-1, asfl-1, asm-2, asp-4, aspm-1, atg-16.2, atg-4.1, B0198.3, B0511.11, bah-1, bed-2, blos-9, bmk-1, C03A7.2, C03B1.7, C06E1.9, C06E7.4, C08B11.9, C08F1.10, C09H10.5,
C10A4.1, C17E4.10, C24H12.1, C24H12.2, C34F6.9, C43D7.8, C44F1.1, C48D5.3, C49C3.7, C52E4.7, cav-1, cdc-25.2, cdk-1, cdk-7, cdk-8, cdl-1, cdt-1, ced-5, ceh-30, ceh-31, ceh-43, ces-2, cki-1, clec-266, cnd-1,
coh-1, csp-3, cutl-29, cutl-9, cyk-4, cyp-13A2, D1086.3, D2096.5, daf-16, dars-2, ddr-2, del-4, dma-1, dnj-23, dpl-1, dpt-1, E01G4.5, ebp-2, egli-1, eif-2alpha, ekl-6, elt-4, F01D4.5, F08F8.10, F10E7.1,
F13H8.8, F14B8.6, F15D3.9, F17E5.2, F18A12.2, F18H3.1, F23B12.4, F26F4.8, F32E10.5, F32E10.9, F33H2.2, F33H2.3, F33H2.6, F35D2.3, F37C12.10, F38A5.2, F40F11.3, F40G9.14, F40G9.15, F40G9.6, F42A6.6, F45D11.5, F46E10.2, F52B11.2, F52B5.7,
F53A2.9, F53H2.3, F54D5.5, F55A11.4, F56A8.4, F59B2.8, F59E12.1, fbxb-10, fbxb-100, fbxb-37, fbxb-42, fbxb-43, fbxb-66, fbxb-70, fbxb-71, fbxb-74, fbxb-75, fbxb-98, fbxc-19, fbxc-28, fbxc-29, fbxc-47, fis-2, flh-3, gmn-1,
gtf-2H4, H03G16.5, H04M03.3, H14E04.2, H43I07.1, hil-2, hil-7, his-24, his-34, his-48, hlh-14, hlh-2, hlh-34, hmg-1.1, hmg-1.2, hmg-6, hpo-9, htz-1, hum-7, inft-2, irld-61, K02A11.2, K04G7.1, kbp-1, kbp-5,
klp-19, knl-1, knl-2, lips-10, lips-17, M02D8.3, maa-1, mab-20, mat-3, mcm-4, mdf-2, metl-9, mib-1, mix-1, mlst-8, mob-4, moc-1, mog-5, msp-78, mxl-1, ndc-80, nlp-57, nosr-1, npp-26, npr-16,
orc-5, otub-1, pdr-1, phm-2, pigq-1, piki-1, pinn-1, pis-1, plk-1, plp-2, pole-2, pop-1, pph-4.1, ppm-1.D, pptr-2, pqbp-1.2, pqn-63, pros-1, pssy-1, pyr-1, R07B1.5, R07B1.6, R11E3.2, R13A5.11, R74.7,
rba-1, rbbp-5, reps-1, rfc-2, rnh-1.0, rnp-2, rotr-1, rsa-2, rsef-1, rtcb-1, sas-5, set-3, skr-19, skr-20, skr-21, sld-5, sox-2, spe-58, srh-217, sri-67, sti-1, swsn-2.2, T01G5.7, T02C1.2, T04H1.5,
T05F1.4, T05G5.4, T09B9.1, T10E9.1, T10F2.2, T16A1.10, T28A8.6, T28B8.1, tag-322, tag-65, tat-3, tbb-4, tbc-14, toe-2, tpxl-1, trip-4, trmt-6, ttr-18, ubh-1, ugt-50, unc-129, unc-83, unc-86, ung-1, usip-1,
vab-3, W02D7.5, W02D9.2, W03G11.4, W04A8.4, W04A8.6, W05H12.2, W09H1.4, W10D9.1, wapl-1, wrn-1, Y106G6D.5, Y106G6E.4, Y106G6H.6, Y113G7B.28, Y11D7A.3, Y17G7B.21, Y17G9B.11, Y34D9A.7, Y37E3.30, Y38C1AA.1, Y38F1A.8, Y43E12A.3, Y45F3A.9, Y45G5AM.7,
Y48G8AL.15, Y50D4C.5, Y50E8A.5, Y53H1A.2, Y54G2A.36, Y57A10B.6, Y59A8B.24, Y60A3A.16, Y69H2.7, Y71F9AL.6, Y71F9AL.7, Y75B8A.18, Y75B8A.8, Y92H12BL.1, Y94H6A.3, yju-2, ZC21.10, ZK1098.11, ZK1290.5, ZK354.3, ZK512.1, ZK909.6, ZK930.6, ZK938.11

Identifier: WBbt:0006207
Parent terms: is a embryonic cell
